Minimally Conscious State
Homo sapiens, DisGeNET, all sources

UMLS: C0751699
Class: Disease or Syndrome

Score below 0.1, mostly text-mined (12):
TWIST1, ELK3, SMCP, NEFL, PRKAA1, PRKAA2, PRKAB1, SLC6A3, FBXO42, MOCOS, ZC4H2, EBPL
